Organism: Canis lupus familiaris
Source: Gene Ontology annotations
Aspect: biological process
Evidence codes: IEA electronic annotation

Genes annotated directly (2):
- UBR4 (ubiquitin protein ligase E3 component n-recognin 4): involved in, IEA
- UBR5 (ubiquitin protein ligase E3 component n-recognin 5): involved in, IEA

GO term: cytoplasm protein quality control by the ubiquitin-proteasome system
The chemical reactions and pathways resulting in the breakdown of misfolded proteins in the cytoplasm, which are targeted to cytoplasmic proteasomes for degradation.
Identifier: GO:0071629
Synonyms: cytoplasm-associated proteasomal ubiquitin-dependent protein breakdown; cytoplasm-associated proteasomal ubiquitin-dependent protein catabolism; cytoplasm-associated proteasomal ubiquitin-dependent protein degradation; ubiquitin-dependent catabolism of misfolded proteins by cytoplasm-associated proteasome
Parent terms: is a proteasome-mediated ubiquitin-dependent protein catabolic process; is a cytoplasm protein quality control; part of cellular response to misfolded protein
